Set: NCI-H847
Species: Homo sapiens
Database: Harmonizome dataset COSMIC Cell Line Gene CNV Profiles
Description: disease: carcinoma; classic small cell lung cancer (lung primary) (Cell Line Ontology, CLO_0008123)
Set type: cell line
Association: gene-cell line associations by copy number variation of gene across cell lines
Measurement: copy number variation by microarray

High copy number (4):
- EYA1 (EYA transcriptional coactivator and phosphatase 1)
- SLC26A7 (solute carrier family 26 member 7)
- SNTG1 (syntrophin gamma 1)
- POU5F1B (POU class 5 homeobox 1B)

Low copy number (23):
LRRC37A4P, LOC100132891, KIAA0513, FRMPD2, LOC400548, WASHC2C, AGAP4, CIBAR2, GSE1, LINC00311, PTPN20, ZDHHC7, MIR5093, SYT15, GLUD1P2, ANXA8, GPRIN2, OR4C11, SHLD2P1, LRRC37A3, ARL17A, OR52N5, OR52N1
